GO term: regulation of megakaryocyte differentiation
Species: Bos taurus
Database: Gene Ontology annotations
Description: Any process that modulates the frequency, rate or extent of megakaryocyte differentiation.
Identifier: GO:0045652
Parent terms: is a regulation of myeloid cell differentiation
Regulates: regulates megakaryocyte differentiation
Child terms with annotated genes: negative regulation of megakaryocyte differentiation (3); positive regulation of megakaryocyte differentiation (9)
Aspect: biological process
Evidence codes: IEA electronic annotation; ISS sequence or structural similarity

Genes annotated directly (4):
- CNOT4 (CCR4-NOT transcription complex subunit 4): involved in, IEA
- EIF6 (eukaryotic translation initiation factor 6): involved in, ISS
- MEF2C (myocyte enhancer factor 2C): involved in, ISS
- RBM15 (RNA binding motif protein 15): involved in, IEA

Further genes annotated to more specific terms (12):
CIB1 HMGB2 KDM1A MTURN MYB PF4 PITHD1 RAB7B RCOR1 SCIN TESC THPO
